Gene list: PE(20:5(5Z,8Z,11Z,14Z,17Z)/22:2(13Z,16Z))
Species: Homo sapiens
Database: Harmonizome dataset HMDB Metabolites of Enzymes
Link: http://www.hmdb.ca/metabolites/HMDB09470
Set type: metabolite
Association: protein-metabolite associations by manual literature curation
Measurement: association by literature curation

Genes (42):
PLA2G4B, ABHD4, PLSCR1, PLD3, ATP8A1, PLA2G2F, PLSCR3, ATP8A2, PLA2G3, PISD, PLA2G2E, PLD2, ATP8B2, ATP9A, PLSCR5, PLA2G1B, PLA2G4A, ATP10D, ATP8B1, PLA2G6, ATP11A, ATP10A, PLA2G5, PEMT, ATP11C,
PLSCR2, PLA2G12B, PLA2G10, PLA2G2D, CEPT1, SELENOI, PLD4, ATP8B4, PLSCR4, ATP11B, PLD1, ATP10B, PEBP4, PLTP, ATP8B3, PEBP1, NAPEPLD
